Organism: Homo sapiens
Source: Enrichr library Rummagene signatures
Set type: gene sets mined from supplementary tables of open-access papers
Resource: https://rummagene.com/

Labelled down (16):
- CDKN2B (cyclin dependent kinase inhibitor 2B)
- CD44 (CD44 molecule (IN blood group))
- CXCL12 (C-X-C motif chemokine ligand 12)
- FZD8 (frizzled class receptor 8)
- COL18A1 (collagen type XVIII alpha 1 chain)
- CASP4 (caspase 4)
- CASP5 (caspase 5)
- CDKN2A (cyclin dependent kinase inhibitor 2A)
- CDH11 (cadherin 11)
- FGFR1 (fibroblast growth factor receptor 1)
- EPHA2 (EPH receptor A2)
- FOXO1 (forkhead box O1)
- ARHGEF3 (Rho guanine nucleotide exchange factor 3)
- COL3A1 (collagen type III alpha 1 chain)
- JAG1 (jagged canonical Notch ligand 1)
- GLI3 (GLI family zinc finger 3)

Set: PMC4015996-pone.0096615.s012.docx-0-Down
Study: PMC4015996
